# GO0070507 regulation of microtubule cytoskeleton organization

Organism: Mus musculus
Source: miEAA, miRWalk GO mature

microRNAs (4):
- mmu-miR-149-5p
- mmu-miR-17-5p
- mmu-miR-16-5p
- mmu-miR-15a-5p
